Transcription factor: ZNF112 (zinc finger protein 112)
Species: Homo sapiens
Database: ChEA3 tissue library, osteoblast
Content: genes co-expressed with the factor in samples of this tissue

Co-expressed genes (300):
ZNF134, TNKS2, TRAPPC11, PLEKHA8, ZNF322, MFAP3, ZNF12, ZNF287, CCNT2, ZBTB11, MED23, KLHL9, ZNF613, ZNF45, DNAJB14, USP38, SCAF11, RNF19A, ZNF81, COG3, PTAR1, ZNF615, TM9SF2, ZNF354C, MAN1A2,
MTDH, NCKAP1, RALGAPB, ZNF260, CMTR2, ZNF879, ZBTB33, TM9SF3, ARMCX5, ZNF140, DAAM1, LMBR1, KIAA0232, ATAD1, HMG20A, AFF4, SLC9A6, DICER1, ASB7, ZNF420, SETD2, FBXW11, PARG, GSK3B, ZNF189,
FHIP2A, MON2, GNAQ, GPATCH2L, ZNF304, KLHDC10, RC3H2, EXD2, KDM5B, LPGAT1, UBR3, ATRN, MIER3, NUFIP2, SEL1L, EXOC8, LATS1, EDEM3, RBAK, DDI2, SCYL2, GPBP1L1, CAMSAP2, FBXO3, DPP8,
PAFAH1B1, SEC24B, ABHD13, COG5, FKTN, CAPN7, TASOR2, MIA3, ZNF594, CMTM4, ELMOD2, MAP9, ZKSCAN8, ZMYM5, KMT5B, ZNF800, HYCC2, YTHDC2, CUL5, RAB3GAP2, AKAP11, ZNF623, TMEM168, ZNF671, SPAST,
SPTLC1, DCUN1D4, NF1, ZBTB6, RNF139, ATP11B, TRIM13, FRS2, TMCC1, ZNF248, CASD1, ICE1, PRKACB, SMARCAD1, ZNF24, LCA5, LEMD3, ATF6, DOP1A, ATR, TMED10, ZNF41, OR2C3, NIPBL, ANKRD13C,
AGL, DPY19L4, ZNF491, ZDHHC17, NAA30, IDE, EFR3A, ARID4B, HCFC2, UTP14C, WWP1, LTN1, MARCHF6, BRD10, KLHL20, DCAF17, RP11-113D6.10, RBM41, LRP6, FAN1, SOS2, BMPR2, FBXO30, RAB3GAP1, AP1G1,
ZNF181, PHF20L1, FEM1B, ZMYND11, USP47, ZNF17, FSTL1, BTBD7, VCAN, WDR47, NAPEPLD, TMEM117, YTHDF3, ZNF18, MAP4K5, PDIK1L, ZNF597, BRAF, UBR2, MED13, MORC3, ZNF614, EDIL3, SOS1, ITGAV,
TBCEL, AMMECR1L, ITCH, MICU3, DNAJC3, KIDINS220, RELCH, ODR4, UBE4A, TMEM87A, ZNF510, ZFP28, SKIC3, CLCC1, OTUD4, ARFIP1, B3GALNT1, TMEM181, CSPP1, SGMS2, DPY19L3, ZXDB, VPS50, FNDC3B, SIKE1,
ZNF25, ANKRD50, MARCHF7, RPS6KC1, RBM12B, ZNF75D, CCDC186, NAP1L3, ZNF852, TMX3, HECTD2, AP4E1, SRPK2, ZNF449, ANKRD17, BPTF, ZNF616, DHX29, ZDHHC21, RP11-295P9.13, RIMOC1, PRMT9, PDZD8, RANBP2, ALG6,
ZNF329, KLHL28, STAM2, ARMC8, WDR11, UBE3A, ANKIB1, ZBTB34, RNF180, NEMF, ZNF84, N4BP1, ZNF776, FPGT, SEC31A, SPOPL, ZNF582, PIGN, ITSN2, SENP6, ZFYVE16, ATAD2B, SLC37A3, HIPK1, ZBTB5,
DNAJC10, PCNX1, BBX, ZMYM4, TRAPPC8, SLC39A6, RSPRY1, PUM1, HS2ST1, DCAF10, FZD6, TAOK1, SPRED1, MYNN, MAPK1, TMEM260, CPNE3, MAP2K4, MYSM1, ZNF433, TGFBR1, MRPS31P5, BTAF1, POGLUT1, RNF217,
FBXL17, RNF103, ZKSCAN2, KIF1B, FAM91A1, HECTD1, LNPEP, TRAF6, ZNF14, ZNF624, THOC2, ZNF197, NSD3, CGGBP1, PRR14L, CCDC126, TMTC3, VPS36, ARB2A, PGM3, PIKFYVE, BBS12, VPS13A, TSTD2, ZNF570
